GO term: negative regulation of mitotic centrosome separation
Species: Homo sapiens
Database: Gene Ontology annotations
Description: Any process that stops, prevents, or reduces the frequency, rate or extent of centrosome separation.
Identifier: GO:0046603
Synonyms: down regulation of mitotic centrosome separation; down-regulation of mitotic centrosome separation; downregulation of mitotic centrosome separation
Parent terms: is a negative regulation of cell cycle process; is a regulation of mitotic centrosome separation
Regulates: negatively regulates mitotic centrosome separation
Aspect: biological process
Evidence codes: IDA direct assay

Genes annotated directly (1):
- KIF25 (kinesin family member 25): involved in, IDA PMID:28263957
